cyclin-dependent protein serine/threonine kinase activity
Xenopus laevis, Gene Ontology annotations

Cyclin-dependent catalysis of the reactions: ATP + protein serine = ADP + protein serine phosphate, and ATP + protein threonine = ADP + protein threonine phosphate.

Identifier: GO:0004693
Synonyms: CDK activity; CDK, catalytic subunit activity; cyclin-dependent protein kinase, intrinsic catalyst activity
Parent terms: is a protein serine/threonine kinase activity; is a cyclin-dependent protein kinase activity
Aspect: molecular function
Evidence codes: IEA electronic annotation; ISS sequence or structural similarity

Genes annotated directly: enables, IEA; ISS (4):
- cdk1.L (cyclin-dependent kinase 1 L homeolog)
- cdk1.S (cyclin-dependent kinase 1 S homeolog)
- cdk14.L (cyclin-dependent kinase 14 L homeolog)
- cdk2.S (cyclin-dependent kinase 2 S homeolog)

Genes annotated directly: enables, IEA (31):
- cdk10.L (cyclin-dependent kinase 10 L homeolog)
- cdk11b.S (cyclin-dependent kinase 11B S homeolog)
- cdk12.L (cyclin-dependent kinase 12 L homeolog)
- cdk12.S (cyclin-dependent kinase 12 S homeolog)
- cdk13.L (cyclin-dependent kinase 13 L homeolog)
- cdk14.S (cyclin-dependent kinase 14 S homeolog)
- cdk15.L (cyclin-dependent kinase 15 L homeolog)
- cdk16.L (cyclin-dependent kinase 16 L homeolog)
- cdk16.S (cyclin-dependent kinase 16 S homeolog)
- cdk17.L (cyclin-dependent kinase 17 L homeolog)
- cdk17.S (cyclin-dependent kinase 17 S homeolog)
- cdk18.L (cyclin-dependent kinase 18 L homeolog)
- cdk18.S (cyclin-dependent kinase 18 S homeolog)
- cdk19.L (cyclin-dependent kinase 19 L homeolog)
- cdk19.S (cyclin-dependent kinase 19 S homeolog)
- cdk2.L (cyclin-dependent kinase 2 L homeolog)
- cdk20.S (cyclin-dependent kinase 20 S homeolog)
- cdk4.S (cyclin-dependent kinase 4 S homeolog)
- cdk6.L (cyclin-dependent kinase 6 L homeolog)
- cdk6.S (cyclin-dependent kinase 6 S homeolog)
- cdk7.L (cyclin-dependent kinase 7 L homeolog)
- cdk8.L (cyclin-dependent kinase 8 L homeolog)
- cdk8.S (cyclin-dependent kinase 8 S homeolog)
- cdk9.L (cyclin-dependent kinase 9 L homeolog)
- cdk9.S (cyclin-dependent kinase 9 S homeolog)
- cdkl1.L (cyclin dependent kinase like 1 L homeolog)
- cdkl1.S (cyclin dependent kinase like 1 S homeolog)
- cdkl2.L (cyclin dependent kinase like 2 L homeolog)
- cdkl5.L (cyclin dependent kinase like 5 L homeolog)
- cdkl5.S (cyclin dependent kinase like 5 S homeolog)
- mok.L (MOK protein kinase L homeolog)
